Gene list: Generalized Amyotrophy
Species: Homo sapiens
Database: Harmonizome dataset DisGeNET Gene-Disease Associations
Description: Generalized (diffuse, unlocalized) amyotrophy (muscle atrophy) affecting multiple muscles. (Human Phenotype Ontology, HP_0003700)
Link: https://www.disgenet.org/browser/0/1/0/C1389113
Set type: disease
Association: gene-disease associations curated from genetic association studies
Measurement: genetic association by data aggregation from genome-wide association and other genetic association studies

Genes (56):
C9orf72 SLC52A2 DOK7 GPR35 RBM28 LMNB2 TARDBP MUSK MYPN ACADSB COL6A1 TPM3 BIN1 MST1 PEX5 SELENON ALDH18A1 RYR1 CHCHD10 TBK1 FUS PYROXD1 NUP88 POLG DNA2
VAMP1 PGAP1 HNRNPA1 TTN TCF4 TPM2 BAG3 MYH7 SLC16A2 LAMP2 VCP CAPN3 COL12A1 NAGA SQSTM1 COL6A3 SPTLC1 TK2 POLR3A RAPSN LMNA SPEG POMT1 DNAJC19 YARS2
COL6A2 MGME1 TRIP4 SPTBN4 HNRNPA2B1 MYOD1
